Gene set: regulation of ion transmembrane transport (GO:0034765)
Species: Danio rerio
Database: FishEnrichr library GO Biological Process 2018
Set type: genes annotated to a Gene Ontology biological process

Genes (26):
- kcnj9 (potassium inwardly rectifying channel subfamily J member 9)
- kcnj11 (potassium inwardly rectifying channel subfamily J member 11)
- kcnj2b (potassium inwardly rectifying channel subfamily J member 2b)
- kcnj10a (potassium inwardly rectifying channel subfamily J member 10a)
- kcnj2a (potassium inwardly rectifying channel subfamily J member 2a)
- kcnj19a (potassium inwardly rectifying channel subfamily J member 19a)
- kcnj3b (potassium inwardly rectifying channel subfamily J member 3b)
- stc1l (stanniocalcin 1, like)
- kcnj12b (potassium inwardly rectifying channel subfamily J member 12b)
- kcnj6 (potassium inwardly rectifying channel subfamily J member 6)
- LOC103909814
- si:ch211-113j13
- kcnj11l (potassium inwardly rectifying channel subfamily J member 11, like)
- kcnj13 (potassium inwardly rectifying channel subfamily J member 13)
- kcnj14 (potassium inwardly rectifying channel subfamily J member 14)
- kcnj15 (potassium inwardly rectifying channel subfamily J member 15)
- kcnj1a
- wwp2 (WW domain containing E3 ubiquitin protein ligase 2)
- kcnj8 (potassium inwardly rectifying channel subfamily J member 8)
- kcnj3a (potassium inwardly rectifying channel subfamily J member 3a)
- kcnj12a (potassium inwardly rectifying channel subfamily J member 12a)
- kcnj21 (potassium inwardly rectifying channel subfamily J member 21)
- kcnj1b (potassium inwardly rectifying channel subfamily J member 1b)
- kcnj5 (potassium inwardly rectifying channel subfamily J member 5)
- kcnj19b (potassium inwardly rectifying channel subfamily J member 19b)
- kcnj16a (potassium inwardly rectifying channel subfamily J member 16a)
